Nr3c2 (nuclear receptor subfamily 3, group C, member 2)
Mus musculus, TFLink, small-scale evidence

Targets (7):
- Fkbp5 (FK506 binding protein 5): inferred by curator [TRRUST]; PMID 24491541, 29087512
- Mllt3 (myeloid/lymphoid or mixed-lineage leukemia; translocated to, 3): inferred by curator [TRRUST]; PMID 29087512, 24026182
- Rasl12 (RAS-like, family 12): inferred by curator [TRRUST]; PMID 24491541, 29087512
- Scnn1a (sodium channel, nonvoltage-gated 1 alpha): inferred by curator [TRRUST]; PMID 29087512, 24026182
- Sgk1 (serum/glucocorticoid regulated kinase 1): inferred by curator [TRRUST]; PMID 24491541, 29087512
- Tns1 (tensin 1): inferred by curator [TRRUST]; PMID 24491541, 29087512; inferred by curator [TRRUST]; PMID 24491541, 29087512
- Tsc22d3 (TSC22 domain family, member 3): inferred by curator [TRRUST]; PMID 24491541, 29087512
